# LK2 LUNG TenPx11

Organism: Homo sapiens
Source: Enrichr library CCLE Proteomics 2020
Set type: proteins with high abundance in a cell line or tissue by mass spectrometry
Resource: https://portals.broadinstitute.org/ccle

Genes (459):
ANP32E, HBG1, NELL2, SYBU, CACNB2, PRUNE1, EPC2, CBLL1, ZNF532, SLC7A1, MT-ND4, BLTP1, SEMA3D, TRIM46, DPYSL3, SDR16C5, DLGAP1, ATPSCKMT, DDX21, RIMS2, CLIP4, CNTN1, SCAF8, DGKB, H2BC11,
HSP90AB3P, SERPINI1, PCDH19, KLF4, PTPRN2, OXA1L, KDM5A, SLC67A2, FZD1, PRPF3, GOLIM4, FOXP1, MTDH, SORCS1, ZNF286B, POU3F3, C5orf24, POGZ, NDUFB4, ELAVL2, FOXA2, PRKD3, DNAJC19, RBP1, GTF2IRD1,
SETDB1, ALDH1A1, HASPIN, H2BC14, CADM1, MANSC1, EP400, PSAPL1, BRD2, HDAC2, ACSS3, SMG6, PALD1, MACROH2A1, DYRK1A, MBTD1, C9orf85, HSDL1, PIPOX, DHX9, ZNF606, GSR, MUS81, ZNF740, ARID1B,
CHD7, ORC4, ZFP62, BCAN, FBXW11, SEMA4C, DOT1L, WTAP, PIP5K1A, CLK2, ATAD2B, DCAKD, ALDH3A1, ZCRB1, RPS14, USP3, NEU3, SHH, ACAD10, CHST11, NAIP, NLN, CLP1, ZBTB35, SMARCB1,
ZNF280C, RNF216, MTARC1, C15orf61, POLRMT, H3C1, COP1, FOXO3, CBX2, SENP2, SEMA3E, ATAD3C, ZNF142, ANKK1, CASZ1, BRD7, ZBTB14, CDK8, PCDHB16, PRR15, SPIN3, GTF3C3, ZMYM5, GAL3ST2, SMAD5,
TEFM, FBXL4, SMARCC1, TMEM186, OTC, BEND3, ARNT, CCDC59, BRIX1, DOCK11, ELAPOR2, NXF1, EEF2KMT, TCHH, RUNX2, SLC1A5, EMSY, PAXBP1, TMEM128, CHD5, HNRNPA1, MTA1, PTPRE, SEMA5B, LARS2,
PCED1B, ZNG1A, WASF1, CHD4, DNAH3, ZBTB11, KDM2B, WNT11, SAMD1, KITLG, CDNF, RC3H2, BHMT2, FAM162A, AFF1, POU3F2, TCN1, GTF3C2, SMARCD1, TOP3A, LZTS3, KCNMA1, KDM5B, LPL, ORC3,
HPCAL4, SNTB1, RBMX, RBM12B, TBX3, SYNCRIP, FIBP, MAU2, SMAD1, PAQR3, PATZ1, GPR155, BCL2L14, KDM4D, VIRMA, EPHA5, EIF4G2, FOXRED1, ADH5, FABP4, TRRAP, PCBP2, CBX5, KAT6A, SLC24A5,
ANAPC4, STN1, INO80B, UCK1, WDR19, PCTP, ATAD2, MUM1, ORMDL1, SCFD2, IL17RD, CHD9, CERS6, MCTP2, TMEM38B, PDE5A, UTP18, PDK3, COL25A1, KCNB2, MAP2K5, SNRPE, CCDC88C, CHL1, SHC3,
ASF1A, MADD, CLIC5, FGFRL1, DLX6, RFC3, RBM39, METAP1, CHRD, RAB11FIP2, NIFK, SLC30A9, FGFR1, CYP51A1, SLC45A2, COX15, ACKR3, DHX33, TCF12, KIF2A, NALCN, WDR76, RFX3, NOP56, H1-3,
ZSCAN9, TAGLN3, GLDC, CLDN11, EWSR1, RPL38, AFG1L, ZFX, RAB6A, ABT1, TGS1, VWF, CCT7, KLHL42, BRD3, SNX24, FGF13, USP42, FAM151A, CDX2, CDR2, CDC42SE1, SLC25A52, NAA40, GLYR1,
MAFG, SNX27, BAZ1A, CACFD1, MTERF1, H1-10, KLF12, EBAG9, SUPT16H, MCRS1, KMT5C, CERS2, ACTL6A, ALDH1A2, APCDD1, CDK17, L3MBTL3, REXO1, MDN1, AMN1, GNL3, ZMYM2, NFXL1, LUC7L, LTAP1,
RAD54L, FSD1, CENATAC, NOTUM, NSMCE1, ST6GAL1, PYCR1, ZNF512, DUSP14, ZNF646, NUDT21, ZNF385B, ARID2, BRWD3, H2AZ2, RFX5, KMT5A, JADE3, SMC5, SC5D, KANSL3, MYO5C, SSRP1, SHPRH, DUS1L,
RIF1, WDR41, MTNAP1, RSRC2, PAK6, FUT1, PIP5K1C, WRN, SLC45A4, PCYOX1L, IGLL5, KIF18B, CDH8, MGAT5, ORC5, ZFHX3, PET100, FRA10AC1, ORC2, MYO10, ZNF189, PTPRA, THSD4, SOX2, SMARCA5,
ADH1C, SOX4, MINDY2, ZNF687, LYAR, FXR1, ZNF292, TMEM68, DDX39A, ZNF462, ZNF638, RELL1, ALG10, SIMC1, DKC1, ONECUT2, PGS1, NKD1, KIF1A, ZNF316, CTDSPL2, NOXO1, NDUFS2, CYP4X1, ARHGAP11A,
SIPA1L2, SOX1, ZBTB2, LIAT1, ADNP2, NSD2, NLE1, SLC25A10, PCOLCE2, SURF1, HDAC4, ALPL, STK38L, ITGB3BP, SPCS1, PIAS1, SCAF11, PHF10, FGL2, TRA2B, MLLT3, SMARCD2, H4C1, VSNL1, PWWP2A,
GNAI1, RIC8A, SMARCA4, NIPAL3, HOMER2, PTBP3, ECE2, PTK6, VWA2, MUCL3, EPHA4, AMD1, CHRAC1, TMTC2, INO80, KLB, CELF2, RBMXL2, MRPL16, GRPEL2, NKD2, PPP3CC, NUDT16L1, BLTP3B, SATB1,
RB1CC1, DCXR, NDUFA10, REXO4, SLC37A4, ZBTB24, TAF1B, TBX2, NOP9, REST, CYP7B1, SEMA4D, PENK, ALYREF, YTHDC1, CMSS1, CPSF7, CLN6, WDCP, GTF3C5, TCF4, PELI2, RMND1, RPRD2, RBM20,
BYSL, LARP1, ACHE, GGH, CCNL1, SRP14, FNDC3A, DIP2A, ELAVL4
